# FOXK2 (forkhead box K2) (part 1 of 2)

Organism: Homo sapiens
Source: GTRD 20.06
Method: at least one ChIP-seq meta-cluster of the factor in the promoter, -1000 to +100 bp from the transcription start site

Bound genes (6867):
HPS4 EDC3 ZDHHC18 PTPN4 CYP4F11 HERC3 ENSG00000273269 CCZ1B ENSG00000228839 PRDM1 KDM5B MIR4706 ENSG00000224897 TPH2 ATP5F1B SYS1 CCSAP YES1 CCDC171 CCDC181 TMED7-TICAM2 INTS12 SNORA78 MAP3K13 IRF2-DT
WNT3 TRIM47 SLC9B1 ARHGEF6 TAF5 ALG1 ENSG00000264920 AC136475.7 WASL-DT ETNK1 LARP7 SREK1IP1 ZNF512 STAG3L1 AC013394.1 CBL FBXO30 FO704657.1 ENSG00000255439 CENPW CRNKL1 C6orf52 ZNF260 METAP2 PHOSPHO1
MARCHF9 SPC24 MLEC AGGF1 ZSCAN31 AC243571.2 AP003306.1 LARP4 LRRC63 ENSG00000249085 POLR2K STX16-NPEPL1 VWDE CDK13 ENSG00000267360 MZT2B BCL2L11 SERPINE1 HCG18 BSN ENSG00000272195 WDR37 ADAM10 RASSF6 FKBP8
ADD2 YTHDC1 ENSG00000237643 PDCD6 TMBIM4 TRDMT1 ENSG00000273106 TBX3 HDAC7 AC098934.4 ITGAM ZBTB14 PABPC1 ARL14EPL HAGH TTC5 MAN1A2 TAF12 Y_RNA CFAP161 EIF2AK3 FAM76B MDH2 DAAM1 RNF141
SEC23IP CNBD2 GTSE1 ACBD3 ENSG00000226819 SLC9A6 MAP3K8 HAGHL MIX23 REXO4 ISLR H4C5 HEXA-AS1 COQ5 SMC2 IFT46 COPS8 ENSG00000271380 RCC2 LCDR GLG1 MIR4716 SNRPD1 ARMC5 LRRC61
NRL RNU6ATAC AC005972.1 CKAP2 C17orf58 NNMT ENSG00000263482 RC3H2 CRY2 GET1 MAP2K3 PODNL1 BLOC1S5-TXNDC5 FAIM2 OGDH GUCD1 ZNF81 LYPD5 VCP LOC101929408 OAZ2 MLLT6 CCT8 FLJ33534 SUCLG1
PIK3R2 HIPK1-AS1 RIOK2 TYK2 PABIR1 SPNS1 PCNX3 LOC105376944 EVI5L ENSG00000258633 PLD3 SEC24C MTTP LYRM4 SP140L OR2F1 GOLGA6L7 GARRE1 TOP2B BBS9 RNU7-27P CBX8 HSD17B11 THAP9-AS1 NDUFA2
ERP29 RSBN1L CFAP57 ENSG00000274430 CPEB3 SMPD4 TMEM192 EHMT1 BCKDHA BACC1 PHF5A PRSS35 TMEM91 ENSG00000267395 F11-AS1 NR4A2 WDR75 PPIB PDPR SFXN2 SDHAF2 AC005759.1 PSMD4 AXIN1 AP000474.1
G2E3-AS1 ENSG00000115239 LINC03234 ZBTB22 PHF20 ACBD5 RUSC2 ANKRD42 DDX18 ZBTB49 SRPRB TDRKH-AS1 HMBS CAD NPAT PPP1R16A ANKRD17 LINC01300 MEGF6 ENSG00000268790 RORA-AS1 UQCC1 CALM2 SEPTIN5 SELENOI
IL17RA SNORD59A SLC13A3 STAM-DT KCNT1 ISL2 SEPTIN7P2 TGIF1 TOP3B ZSCAN16-AS1 NUDT6 SNORD54 STK4-DT ENSG00000230310 ENSG00000230731 HGSNAT ENSG00000229559 FOXO3 MAD2L1 GAS5 HSPA4L PDHA1 ZNF185 LINC01215 IDH1
UBE2B ZNF426 MAX ZER1 ATG12 UBE4B DNAJB4 KLF16 CFAP298 NCAPD3 PLEKHA4 DHRS1 IGFL2-AS1 NLE1 GNG3 ZNF408 RPL18A RTKN2 POLL INO80B-WBP1 SGTA TRIP10 ENSG00000271609 CCT2 RANBP1
ENSG00000271991 ARL6IP5 RNF168 TM4SF19 ZNF320 ELF2 COPE RPRD1B CENPE GON4L IFT140 ADGRL1 TIPIN PHRF1 RAVER2 PHOSPHO2 TMC6 TMEM258 SNHG32 ENSG00000184220 ENSG00000262481 KLK8 C2CD2 FARS2 GPR146
FOXO1 NEAT1 SS18L1 PES1 ENSG00000273249 PLSCR4 CWF19L2 YIPF4 NSMCE3 CBX4 MED18 GALNT10 AKAP17A ARHGAP17 C1orf54 PROSER2-AS1 SLC12A9-AS1 KRT8 ABT1 TBC1D10B PXYLP1 YME1L1 CCDC6 TGOLN2 REXO2
PLEKHH2 C4orf36 CSMD1 CABLES1 PGK1 SDAD1 AIRIM SRPRA RPL23AP79 RASL10A ENSG00000267002 ENSG00000233483 ERBB3 DGKA TMEM187 ZNF138 EGR2 PDHX HNRNPD WDR3 SLCO2B1 COG2 ZP3 PARP1 ACVR1
NKAPD1 RELA FAH GPC6 XYLB DHX33 EPN1 ZNF143-AS1 AC083843.2 NDUFB2 KIRREL2 ZNF283 IMPA1 ABITRAM TEPSIN ZNF791 PCMTD2 AP002761.4 AC090360.1 MTPAP FUT1 MTBP AC044849.1 COX17 SBDS
ZNF143 CNOT10 FGD5-AS1 STXBP5 AC027682.3 RHAG PNN CTR9 ZNF564 DSCR8 ENSG00000278922 PEX12 COMMD9 ENSG00000224358 PHPT1 UQCC6 USP9X KBTBD3 LOC124904668 H2AC15 HBP1 SLC8A2 ORMDL1 ABCA7 ADPRM
SNRPA1-DT CCDC191 AC016738.1 MTF2 USP15 FUNDC2 DCAF8 TM9SF4 FLVCR1-DT CECR2 DHX40 RPS13 PSMD9 TUFM FOSL1 MLLT1 AC105227.1 ANKRD23 FMR1-AS1 SYAP1 MRPS18C FLVCR1 ENSG00000260285 TOR1A PI4K2A
ENSG00000182912 MINK1 ST7L RPL6 AC010205.1 FANK1 METTL26 EIPR1 THOC1 ENSG00000239828 MED28 ID2 CIAO3 DUT-AS1 RBM18 CDO1 ALDH1A2 ZDHHC6 NUFIP1 UBA6-DT ENSG00000275613 BAHCC1 RPS17 TMEM253 ASF1A
ATXN1L GOT2 MDP1 LOC100507250 IGHMBP2 BCL9 AKT2 LOC100505985 SSBP1 AC005972.3 AP003064.1 TBC1D31 TUBA1C AP3S2 DOCK4 ABCE1 DUS2 H2AZ2-DT MOK LINC02154 MIR22HG AGPAT4 RHBDL1 TARDBP CLIC1
AF111169.3 KBTBD6-DT ELP1 CCDC142 ENSG00000264772 DHX57 EXO1 BKGD IBA57 EEF1G ISG20 MTR PUM3 Z82244.2 C19orf53 SRSF5 MT-ATP6 DPY19L3 ENSG00000254635 AMPD3 AC067930.1 CCNE1 ZNF280C SEPTIN7 MANBAL
ENSG00000254929 ENSG00000255507 SRXN1 DGAT2-DT MIR210 ENSG00000233270 ATG3 STK3 NEURL4 FOXO4 NSMF TUBB PIK3CA SRGAP2 STK32C RSL24D1 AC124254.2 PDPR2P DDX19A MRPL4 RREB1 GNB2 PITX1 TBCCD1 TOGARAM1
AC022146.2 SIRT4 ZNF688 EP300 NEMP1 CLDN7 CDC42 GM2A SLCO1A2 YBEY NDUFC2 ATP6V1E2 AL133551.1 CEP55 HEXIM2 PTPN11 ZNF581 SHFL CCDC71L LINC00921 PRPF40B EIF4EBP3 KDM4B ZNF550 TSR3
PKIA ACP2 ATP6V1C1 DYNC1I2 CIZ1 LINC02366 ZNF559-ZNF177 GLB1L2 SDE2 NDUFB9 TUT7 DPM1 HMGXB4 MATN2 MGLL KHDRBS1 SERINC3 HARBI1 ATG16L2 ERCC6L2 BDH1 MIR548AW FBXW8 ENSG00000223473 AL354892.1
HDAC10 TTF2 ENSG00000223782 ENSG00000254103 NGEF BCL2L2 AC005920.1 WIPI2 RBM43 TMEM221 SOCS4 POM121C SAV1 FAM53B HIRIP3 PLEKHG4 SMARCAD1-DT GPATCH2 MTERF1 HMGB1 MRPS28 AC104662.2 MYO18A ARIH2 CCDC47
CENPO FASTKD5 RNF38 ARHGAP6 AC093424.1 ARFGAP2 AC242426.2 RNPC3-DT POLR2J2 SP100 HACL2 SLC26A8 FBXW7 WRAP73 VTI1A KIF20B YY1 CASC3 RHOBTB1 TRMT5 AC133552.5 CUL4B WDR11 AC010319.3 AC013549.3
RPS27L ENSG00000259171 RABAC1 SFPQ FAM228B XPO7 PTK2B ROM1 CHMP1B MRPL41 EZH1 NAPEPLD TMEM52 AQP10 CANT1 BRAT1 EXOSC2 AC087239.1 PLXDC1 KDM5C PCSK6-AS1 ENSG00000261427 WASHC4 TNS2 CLEC2D
HEATR5A PRPF40A EIF5A LRP2BP IK MICA ATXN3 RFK CDR2-DT VPS33A RPL30 ZNF182 GNL1 CTNNBL1 MIR1273C PDCD6IPP2 CENPQ MIR4729 EID1 ZBTB10 LDHA SKIC8 CREBRF NME2 POU2F3
RAD50 ENSG00000253120 ENSG00000260729 SLC43A1 VPS26A RNASE4 CDC40 RPL17P41 CYP1B1-AS1 NSA2 WASHC5 ENSG00000197536 NR1D2 ISG20L2 UFC1 PAPOLG CCSER2 MSH2 ADAP1 DNAJB12 ENSG00000273674 TIMM8A AC004908.2 TMEM204 TJP2
USP19 CNN1 AC009271.1 PRRG2 NOSIP GRK4 PSMD14-DT CCDC8 SLC36A1 GTF3C4 GGA1 STAT5A ERICH1 VANGL1 SHMT1 SNRPE ZMIZ1-AS1 AC021016.3 ENSG00000245904 RPL12 USP49 CLCN6 CDKN2C OAZ3 HERC2P2
BHLHA15 KCNIP2 LOC105370777 ACOT8 NAA11 IVNS1ABP ENSG00000255198 NEK7 PIP4K2B WDR24 MIR4665 TSPAN4 GDAP2 ROCK1P1 CLPB TNKS SPOCD1 SRFBP1 AC020934.2 ZCCHC7 SEPTIN7P13 LINC02579 LGR4 ZC3H13 APC
IL11 SRP19 HEMK1 AL355297.2 ENOX2 PPP2R5B ENSG00000243583 NDUFAF5 HP1BP3 PCK1 ATP6V1E1 SHARPIN PCGF3-AS1 RDH10-AS1 AL645608.1 CTDSP1 DZIP3 ENSG00000226553 SLC38A7 TRAV12-2 KCNAB1 RNFT1 GFM1 AKIRIN1 TAF1
PDE8A AC027801.1 ENSG00000272721 ENSG00000267110 ENSG00000278400 LOC107984643 NHP2 MYOM2 ZNF420 LINC02572 PIK3AP1 ZNF646 ATG9A URM1 EPRS1 ZNF830 SIKE1 CCL20 GREB1 RGS5 NUP50-DT ENSG00000267751 GLTC1 FUOM DRC12
ENTPD7 PSMD12 TK1 TMEM256 C12orf76 NEURL2 DCBLD2 ENSG00000245281 BUD31 BRD8 ISY1 TAB1 TXNDC16 ZNF547 DERL3 SLC35B2 AL357078.1 ENSG00000272888 C18orf54 ZNF473 ENSG00000279140 CFAP61 ARID3C LOC124903031 NSMCE2
AL139412.1 TMOD1 LINC01431 SESN1 DDX19A-DT USP8 ZBTB18 SEMA4C NID2 UBE2O ENSG00000268133 TRMT6 VPS25 POLR1B KAT14 CASC9 ARHGAP32 KIAA0930 TET1 AKAP10 TIAL1 AARS2 TAMM41 KLHL38 ARRDC3
TRAV2 WDPCP CLCN3 TSPOAP1 CNTROB S100A13 QRICH1 ENSG00000263809 NUDT5 ADK ARHGEF5 AFF1 AC138932.5 ENSG00000250222 AC092068.1 LMBRD2 AP000894.4 RPL27 HOXC5 PIM1 PIP4P1 CLPTM1 AL137856.1 NECTIN2 CATSPERG
SSTR5-AS1 ZSCAN32 LOC124902108 TRIB3 MIR5091 EIF3H CNOT4 GDPD1 TBC1D13 ART5 ZNF627 GPATCH8 MPST DUSP14 BRD4 PMEL HOXC-AS1 TAF1A SPEG ENSG00000273270 ACO2 CDK6-AS1 STK16 C9orf78 DENND6B
ENSG00000197912 CEP44 TSEN54 ZNF771 PKD1L2 SPAST ATOSB FITM2 BPGM RPL23AP82 KLK2 ARL3 ENSG00000271853 ESPNL ENSG00000204183 UBE2M RPL5P11 SAT1 PPP1R37 ENSG00000167774 SECISBP2 TFG MSTO1 DDHD1 IDH3G
ENSG00000187172 AC007513.1 LSR SETD3 LDAH SRSF1 PCSK7 KCNH2 MIR3178 ALMS1 RNU7-1 RAD54L TTC16 CTSA PKIB WDR46 ZNF324 CPLX1 MAP2K1 CLIC4 MIR4708 PHKG2 CDIPT LOC105372295 ANKRD37
FOXP4-AS1 CCDC85C USF3 AC011498.1 MICAL3 NEK1 MANEAL CREB3L4 NCOA5 ENSG00000203709 TENT4B CCN2 APOA2 PRUNE1 PFDN6 AP001625.2 ENSG00000231643 EYA2 G6PC1 ENSG00000230710 SNRPD3 ZSWIM8 MICU1 ATF7-NPFF CCDC77
DDB1 GRM7 FAM13B SMAD2 SGIP1 TBC1D14 TIMM29 BLOC1S2 DDX39A SPPL3 NCBP2AS2 PIBF1 SNHG29 FKRP TRAK1 PSMB1 WDTC1 NTMT1 UBE2D3 AC011466.3 KIFC3 ENSG00000257135 DLAT RNF216 ENSG00000280778
KIDINS220 NFIX AC243654.3 RFX1 TTC23L SPSB3 ENSG00000283577 AP005329.3 FANCM TFIP11-DT SLC41A3 PBX1-AS1 CFLAR ENSG00000213160 JMY ENSG00000255513 NMT1 AL356017.1 PUSL1 NDRG4 IP6K1 UBXN7 AC114730.1 CDCA7 FAM20B
ETNK1-DT PSMD11 IGF2R AAMDC LINC01547 NOL8 PGBD4 AC090589.2 ID2-AS1 STIM1 SNHG11 PET100 CRYBG2 MIR130AHG SMARCA4 CACNA1A SHC4 RRAGB UBXN11 KIF20A AC110769.2 ENSG00000273004 STMN1 SLC39A7 DESI1
ENSG00000236246 NXN KLF13 CEP104 RN7SKP114 PRKG2 SNRNP25 ZNF721 MED15 LINC01970 HEATR1 PGGT1B CD68 C8orf33 APBB3 NUDT2 TCF25 PSMD1 CFAP410 SNU13 RBAK-RBAKDN DCAF11 ASAH1 ENSG00000230658 TAF11
CD70 ARIH1 TIMM44 ANAPC2 GGNBP2 MTG2 ATAD3B TFAP4 ENSG00000218617 OGA GNL3L PDXDC2P-NPIPB14P BCL2L12 DRAM1 DNM1 LINC02777 CARHSP1-DT CCAR1 MIGA2 AGO1 ITPA LAMTOR1 DNAAF8 GOLPH3L CASP10
ATP6V0B VMAC RNU6-1177P SIRAL1 ZNF615 POLG-DT SAGE1 LSM1 ALKBH2 SIGMAR1 MKRN2 ORC6 CEP72 TRAF5 AC091271.1 C7orf25 SH3GL3 CHD8 CACNB3 ITPR2 LINC02166 PIK3R1 SMURF1 NDUFA7 TIPE1
EXOC1 DNAAF10 CERT1 RBM48 INTS6 SUOX ATIC P4HA2 ZNF585B PRPF3 MIA2-AS1 HSP90B1 ENSG00000141979 GAB1 PBX2 IMPDH2 PRR5 ZNF530 CCDC162P ARRDC1-AS1 AC012065.1 ATG4A ENSG00000252211 NRSN2-AS1 LINC01844
GGH HEXA DTNBP1 HS3ST3B1 ENSG00000280277 TACC3 ENSG00000105793 SLC35A4 PPP1R15A FUZ SSB CBR4 HCFC1R1 SNORA74D AC084125.1 ENSG00000226803 COQ8A WASL ZFTRAF1 SNIP1 UBQLN4 VGLL4 SFT2D3 AKNA AC107294.1
ENSG00000255663 SNX1 DNAJB13 ZNF440 KANSL3 EOLA2 GOSR1 PCLAF ENSG00000271109 RNA5SP82 CNOT2 LINC01101 AL161785.3 DSCR4 SLC38A6 LINC02569 RPS28 CFDP1 EME1 MARCHF8 SNRNP35 PCNX4 PWP1 UMAD1 AC100810.3
MIR4434 WDR45 NFKB1 TRAJ27 EIF3F ITPR3 AMH UBR2 BOD1 RBM22 ZNF609 TCF7L2 NFIA-AS1 LRRC37A3 TACO1 ENSG00000255073 SND1 SPINK9 SYN1 ZBTB40 ENSG00000237419 TMPRSS11F SLC37A3 MIR3912 SAMD4B
AC011445.2 DHRS2 UBE2Q2P6 SNX16 OXSM ENSG00000203441 RSRC1 ENSG00000279283 ATP6V0D1 SMCO1 BMS1P4 ZBTB4 MARS1 RBPJ LAMTOR3 ACLY LINC01169 ENSG00000258529 ZFC3H1 PNISR EPB41L4B NBPF3 MED25 IQSEC1 MRTO4
AC015631.1 SLC39A13 CELF1 CPSF7 UPF2 TMF1 CYB5D1 RDH13 UHRF2 DLGAP1-AS6 SLC44A1 GORAB-AS1 CPSF3 FUBP1 IER5 TNS1 RPS4XP16 ZHX1 MAGI1 CCNB1IP1 CCZ1P1 PNPLA6 FBXL18 RASA1 UTP20
FOXJ3 OSBPL9 HMG20A SLC12A2-DT CSNK2A1 ZNF233 PURA AC138466.1 ENSG00000261485 ENSG00000229388 PDE4A PSMF1 NUCB2 LYSET NET1 TMEM242 GXYLT1 PJVK PURG ASAP1 METTL1 ZFP91 LTBP4 BTBD19 ICE1
SLC6A12 TIMM9 RHEBL1 ARRB2 RIPOR1 NECAP1 ENSG00000255139 HLX-AS1 C1D AL132857.1 TTC14 ENSG00000224157 UBP1 BUD23 IFT74-AS1 TMEM94 GAN MORN2 ZNF432 KARS1 GART DKC1 BTBD7 FANCD2 ENSG00000271414
PIK3CD STAT1 ANP32E IQCH-AS1 TTC27 MITF XPC ENSG00000231703 EBAG9 MED10 NDUFS7 ENSG00000280034 ANKRD13D RNA5SP324 CELF3 LINC03146 CLMP SYNGR4 PJA2 HPCA BMS1P4-AGAP5 FCHO2 MTFR1L BET1L ZNF710
YIPF5 FOS TMEM167B TJP3 HDAC1 BRPF1 AGAP1-IT1 HNMT KLF7 IKZF5 COX10 H2AZ1 MYC DCTPP1 GALNT11 TCF12 AC027644.3 MSL3 WHR1 ZNRD2 NOC2L RAB40B SLC35H1 ALG14 RFXAP
AK2 ADPGK-AS1 LRPPRC PEF1 DUSP4 PRELID3A FCAMR CDKN1B AD000671.3 TRMT61B CENATAC ACOX1 IL23A SAFB SEC62 ZSCAN29 MTOR AAAS HEMK2 UQCC3 ENSG00000259826 LINC01625 CACYBP ENSG00000228265 MTCH1
OCIAD1 Z98884.1 RNU7-124P MRPL36 BTK ARHGAP4 HSF1 CAPG ENSG00000264289 SORBS1 ENSG00000270533 SOCS2 MIA2 THAP8 DYNC1I1 AC105137.2 DAD1 JOSD1 ENSG00000145979 SELENOP PCOLCE HM13 BCORL1 DZANK1 CPOX
ENSG00000278077 DEDD2 SIRAL2 RPL7A DMBX1 OR51B5 EXOC2 DNM2 NFAT5 STAM RNF216P1 AC008655.2 MUC4 AC024581.1 RNF10 KIF9 LINC01339 LOC101927018 PRC1 DPY19L2P2 RTEL1-TNFRSF6B SLC25A36 AL158152.2 MECR COMMD8
PSMA2 RPL32 EHF TADA1 XPO4 MEIS2 ATPAF2 FBRS SLC49A3 USP32 UFSP2 LACTB ENSG00000279114 MICB OGT MRPL42 ENSG00000225806 ENSG00000234832 ZNF282 SLC12A9 ANKRD42-DT BPTF DNAJC12 AL034428.1 ABCC3
PTGDR2 ASNSD1 AC087521.3 HEPH LRIF1 MILIP ENSG00000181135 ENSG00000188002 MIR550A2 FBXL8 MST1R TMEM245 RRS1-DT FGD4 CDK17 CRBN ENSG00000267001 AL355994.3 ATP5MC2 RNF121 TM4SF1-AS1 MYL12A ZDHHC8 RN7SKP248 ADGRV1
TMEM128 DAZAP2 CUL4A ENSG00000176912 SOD2 UNC50 IQGAP2-AS1 EVA1C PTH2 BRD3 RNF130 UBAP1 LACTB2 LINC02506 ENSG00000214826 GVINP1 COA1 SNRNP200 ATP6V0C DRG2 ENSG00000163156 CPEB4 ENSG00000253618 STAT2 AQR
LINC02613 ENSG00000270024 YBX3 AC068724.1 PPAN MDC1 KPNA6 TGFBR2 YY1AP1 PPIL3 OSR2 NAA38 ARHGAP42-AS1 G3BP1 ENSG00000229927 MIR1538 UST CLTC ENSG00000263369 SYCP2L SNRPA1 HSPA1A WDR26 RPS7 PITX3
PUF60 DDX46 ENSG00000259467 SLC12A6 RN7SL371P CHAF1A PCYT1A RARB TMEM38A COA5 SNRPG CXCL16 UNG BTN3A3 ENSG00000258881 ENSG00000268858 NOP2 CDC42EP1 TMEM131 CXCL17 CA5BP1 UNKL-AS1 FLYWCH1 ADGRF3 NCOA7
SH3YL1 ZBED5-AS1 SLC16A3 TCEANC2 SNHG21 AP4M1 TTC8 ANXA1 ENSG00000240790 PRR5-ARHGAP8 GATC RNVU1-28 AC025262.1 MET LOC100996660 PTK7 AL355490.2 PAM16 PRPF19 SYNJ2 PAIP2 AURKA AC103702.1 RMC1 SAMD9
PACRG CBY1 COPS4 TUSC3 RAD23A COASY KLF5 ASH1L NPM1P39 C19orf44 GRN PRECSIT NAA40 AL158835.2 IDH3B NSL1 LOC124900311 ENSG00000261423 FBXO4 CNR2 GRPEL2 SEPTIN9 MRPL46 HIF1AN U2SURP-AS1
CCDC12 TSSC4 SELENOM LGALS8 LINC00957 PPEF1 SETD9 BSDC1 MIR550A3 SRRM2-AS1 BRAP ZNF529-AS1 ECT2 NDUFAF8 ASPSCR1 RASA4 DISP3 CSNK2A2 ENSG00000276991 LOC105376892 TUBGCP6 MPV17 ENSG00000250129 NEK10 COA3
APIP PURB RIMOC1 NLRP7 ECE1 STT3A-AS1 AC133550.3 DNAAF1 PRPF31 PRMT6 SPRYD4 C19orf81 KRAS GTF2B RAB33A PDCL ATP5PD HOXB7 CDKAL1 CD55 ZNF669 REPS1 PPP1R15B LINC01962 ENSG00000252408
PSME3IP1 RPUSD2 AZGP1 AIG1 CHST12 NAB2 CTNNBIP1 PYCR2 PRKCSH KCTD16 ANO1 ACAT2 HACL1 HPS5 QARS1 TSC1 CAPN13 HPN RPL34-DT ENSG00000280129 EPS8 ING4 ZC3H10 RSL1D1 ENSG00000247199
AP003498.1 SLC28A2-AS1 COG5 ENSG00000230952 TANC1 UGT8 SEM1 ENSG00000259867 MAFF PRPF6 BSN-DT MGME1 RC3H1 MAGT1 ATXN2 HPS6 ENSG00000267740 PHF1 PMF1-BGLAP CDKN2D VASP NDUFA8 PLSCR3 COPS8-DT ENSG00000225880
ESR2 SDHD SENP6 LRRC51 AC092117.1 NECTIN3 RHBDD3 DUSP11 RPS6KB2 ENSG00000260342 S1PR5 SLC45A4 LGI4 FAM86GP AL357314.1 SRCAP-AS1 RTEL1 ENSG00000279865 AC068675.1 NCKAP5L FRA10AC1 GFY PEX3 CKAP5 GRAP2
POLG TMEM208 EIF4A1 LINC00426 CFAP418 SSNA1 TELO2 AL033528.2 BCL6 HSPA9 MAP3K6 CHMP4B GAR1-DT GCK REV3L CIAO2A ASIC4 C6orf62 GALNT4 MIR4512 ENSG00000233836 EIF3B UXT MIR7-3HG AC020910.5
PFDN1 GPATCH3 ZSCAN9 SPTLC1 TMEM232 DNAJB11 BFAR AP4S1 ENSG00000224110 RBMXL1 ACD MRPL37 KXD1 H4C12 SULF2 THBS4-AS1 SDAD1P1 MRPS11 ZNF778-DT HDAC4 WDR73 WASHC2C MIR4521 RNU6-1055P PSMB3
POLH RRP15 TRIB2 NEK9 HAPSTR1 RPF2 AL513320.1 ENSG00000244255 ENSG00000169093 MVB12A JUP SLC25A11 ANO8 FAM27B BMS1P1 ZNF778 GTF2IRD1P1 PPP1R3F RNF212B POC1B-GALNT4 GLYR1 LOC124900399 SAXO2 RTL9 FXR2
FOCAD AC020922.4 FOXD3-AS1 RANBP2 TMEM198B ENSG00000230899 AC016773.1 MCCC2 GALC HSP90AA1 ZNF106 C2CD3 CTSH PPP5D1P ENSG00000215790 SF3A3 ZNF529 SP2 ACYP2 ABCC5 USP28 SP8 RNF207 AC020931.1 SMYD5
ADGRE2 RNU5F-1 JUND TNNT2 LUC7L2 YPEL2 CLNS1A FOSB RFX5 RNF13 KCNH4 ENSG00000258125 ATP5MC3 S100A1 PER3 JMJD1C UROS CMPK1 NRBF2 ENSG00000217078 ANKRD50 GAREM1 SH3TC1 AC016027.1 SEPTIN2
ENSG00000204055 DHCR7-DT CLDN14-AS1 ENSG00000258457 TSPAN13 SSU72-AS1 UBAP2L ATPAF1 BRWD1 PUM2 PTGES2-DT PPP4R3B-DT USP42 ITSN2 LEMD3 TPRN FLNC-AS1 ICAM4-AS1 CLIC2 AC084871.1 MFSD6 ZNF212 GLUD1P2 AC073896.4 PIKFYVE
ENSG00000213904 ENSG00000260475 FHIP2B ZBTB2 NR2F6 ZFYVE26 BMERB1 CASC11 ANXA2 IFRD2 EIF4EBP2 SGK1 NDUFA5P3 PLEKHB1 CCPG1 MMACHC DENND3-AS1 PTCH1 UVRAG ZCCHC24 LINC03008 AC027307.1 ENSG00000213478 EPC1-AS1 PIAS1
CRAMP1 STX5-DT PRMT5-DT ZNF740 MTPN KCNN4 ITGB1BP1 FAN1 ZNF493 SORD SP4 TSPYL6 KIAA1671 DHRS7B DBN1 RBM25 NDUFV1 CASS4 MED16 NUDCD3 BCL2L13 ENSG00000269533 SLC38A1 SLC41A1 ENSG00000261349
AL589739.1 MED4 DFFB RBM15 MTDH RNF217 TAFA2 ENSG00000282682 AC017002.1 MED30 LIX1L-AS1 ERCC5 AP3S1 MAK16 TRMT2A BYSL TENT2 ENSG00000256646 ENSG00000269476 ENSG00000267261 ZNF865 CSNK1G2 AL035427.1 MSLNL RPS6KC1
WDR45B ACTR1A PPP1CC TSNAX PPP1R14B-AS1 BCKDK HDAC6 SLC12A2 PLK5 NAIF1 LINC00261 CCDC9 TMA16 MRPS10 RNFT2 EXOC3L1 CENPF EOLA2-DT GABARAP CCDC78 SNX5 RPS20 INPP5K ACVR2B TTI2
OSBP ENSG00000258704 PDCD10 DTD2 SHOC2 POLDIP3 PDCD7 ZNF500 HEXIM2-AS2 AC133919.2 SLBP GPALPP1 WNK4 PDAP1 ENSG00000260018 MBNL2 CD22 AC126175.2 HINT3 TMEM140 BCYRN1 BTD GLULP1 RANBP9 CNTD1
PNPLA4 TXN PER2 HEATR5A-DT DMAP1 ENSG00000230258 INSIG2 COPS2 NIPA1 FPGT-TNNI3K HIPK1 EPM2AIP1 SOWAHB TNS2-AS1 MAGOH ZBTB26 GATB FBXO8 TRIM23 SINHCAF ENSG00000231113 GRB2 HOXC9 LOC388282 ENSG00000132204
RMI2 RAET1K LINC02243 NBPF25P ACAD9 NPM1 P3H3 LTO1 SLC49A4 TRAF3IP2-AS1 SPRY2 DCAF1 COX8A WDR70 ANGPT1 FCRLB EGLN2 UBQLN1 AC040914.1 MEGF11 CNPPD1 SLC26A11 PAXIP1-DT ENSG00000234800 GCDH
GTPBP6 MRPL16 USP2-AS1 EEF1A1 TIGD5 BACH2 OTUD7B PICSAR ZNF391 ENSG00000212978 APTR ENSG00000251161 MT2A KBTBD4 TMPRSS12 TIPARP MAML3 C3orf38 TNFRSF21 ZNF333 OSCAR ZBTB17 NUDT21 MTMR12 ZNF253
MIR4258 DLST LOC124902629 POLR1C AP003392.4 SARAF BRCA2 AP1M1 YPEL5 AL022157.1 TNPO3 ANKRD36C SOD1 SERPINI1 ERCC3 SNRPF-DT HS2ST1 TEF CCNE2 ATP8B1-AS1 DUS4L UFL1 DDX23 CDKL4 MBTPS2
AL139099.4 RBM33-DT ATG9B MOV10 MAPK6 ZNF526 ARHGAP45 DHX16 MICAL1 DNHD1 ZBTB43 H2AZ2 GIHCG PDE6D TMED7 AC082651.4 PPAT UNKL RGS9 ACP3 FAM174A-DT PHC3 DZIP1L ANKRD49 VCPKMT
TFDP2 ENSG00000268784 TMEM14C IL15RA MRPS17 INO80B ZNF451 AL121672.1 CCDC66 MOSPD3 SOX6 BCAS3 CDK6 MRPL58 RNU6-218P MADD RAB28 GAL3ST4 ENSG00000255292 MRPL17 ENSG00000275011 CALD1 NUDT7 ARRDC1 THOC2
PPP6R2 UBL5 NCBP2 GNPTG BEX4 OXNAD1 MINDY3 AC010632.1 RPL23AP65 E2F3 LINC00870 LEO1 KDM5A CDK16 RNF19A TPX2 COX4I1 AP4E1 UQCRQ IBA57-DT PAX8-AS1 ATN1 VAMP8 ZNF181 DCAF13
AL136301.1 DDX56 TRPS1 AL117332.1 TMCO4 XAB2 NACA ZNF687-AS1 SELENOF SRSF3 ZC3HC1 APLF ENSG00000272645 ENSG00000257839 CCDC146 LINC02363 ENSG00000261029 AC011632.1 OR4K5 HPF1 PRKCI SLC39A8 ENSG00000223458 TRIM2 PLLP
LRRC37B LRCH4 EIF3G SHOC1 TNIP1 SNORD25 ATP6AP1 DDX39B RPL22 LOC284788 SIAE ENSG00000186448 TXNDC11 TSC2 ARFGEF2 ENSG00000186184 LINC01825 CPED1 NIBAN3 MRPL43 SDHAP2 RABGAP1L FMNL2 ARHGAP12 TPD52L1
NEK4 ENSG00000237525 MAPKAPK5-AS1 SPIN2B HDAC5 USP7 CCNDBP1 TXNL4A PDSS2 H2BC7 ENSG00000224032 IQUB NADK2 ZNF26 MZT2A SUGT1 DDHD2 DDX50 ENSG00000235685 ENSG00000256100 CSDE1 ENSG00000228293 LTN1 LOC124904631 RAD52
NLK NUDT8 ZNF19 DPM3 ST7-OT4 SSR1 CENPL SBNO2 STIL EEPD1 STRAP SCG3 CHCHD2 VPS37D TMEM179B DHPS CASP8 GPHRB WBP2 H4C3 TRNT1 TIPRL MIR4422HG CNOT6 RPS8
CAPN10 STPG2 BCL9L ZCCHC9 SLC19A1 AMACR LYSMD1 MCMBP UBE2Q2P13 ZNF561 BBS10 SRARP PTDSS2 AC112220.2 AC135782.3 AP3D1 EXOSC3 TMEM198 ZBTB45 CD5 NBR2 ADGRE3 TMEM203 CPE SRSF10
WNK1 ATG14 EOLA1-DT CRIPT COQ3 PPP4R3A RPL21 FBXO22 DCP2 ENSG00000232912 ENSG00000279084 RRP9 AKIRIN2 SPPL2A MYADM DGAT2 ST3GAL4 ZFAND2A-DT TOM1 ESF1 FGFRL1 SPTAN1 MTO1 ABCF2 LOC101928565
R3HCC1 TSGA10 TAF2 ENSG00000259522 KCNAB2 MIR3185 SNX29 WEE2-AS1 KLC2 ZNF775-AS1 C10orf105 U2AF2 ATP5MK AKT1S1 STEEP1 DDX5 SPOP PPP1R21 ZNF706 PIK3CA-DT SEC1P NDUFS3 ENSG00000264057 NEK2-DT ENSG00000249540
PDHB GRK6 HERC4 CRTC2 FXYD1 PTRHD1 AC006483.2 NFE2L3 AL451085.1 ZNF671 DYRK1A LNCATV ENSG00000269590 EIF2B4 ENSG00000224579 SASS6 ERI1 EPS15-AS1 AFF4 BIRC5 MAP3K4-AS1 RC3H1-DT BZW2 ENSG00000174840 C11orf71
NOP10 DENND6A TSKU KCTD21-AS1 WDFY2 TP53INP2 AL591926.5 ENSG00000261431 ZNF146 ZFAND3-DT EMP3 ENSG00000248740 ASB8 ENSG00000274800 CUTA PRAME-AS APOA1 HBD RAD9A RNMT POLDIP2 TP53INP1 FZD1 RBM19 LMTK2
ENSG00000267595 AC005342.1 BDP1 ZSWIM7 WBP1 MICAL2 XRN1 CDIPTOSP ZKSCAN2 RARA RNGTT R3HCC1L TPI1P2 HECA B2M PEAK1 HOXB3 USP38 ARHGAP1 SOD1P1 TTC28 TRIP6 BET1 ENSG00000279799 REV1
ITGA7 REEP5 DUSP6 NR2F2 MTA2 ENSG00000133961 EPM2A-DT B4GALT1-AS1 BRCA1 PRRC2A SPA17 ACAP3 SNRPF TFPT MAK PSMD3 LINC02525 RPL18 RRAGC TPD52L2 NPFFR2 CHM CFL1P8 NCKAP1L ENSG00000259786
RAB3GAP2 WASF2 TSNAX-DT RNU2-17P METTL25B AXIN2 NDUFA11 ZC3H11A ENSG00000278694 RNA5S17 PRKAB1 USP30 SDHA ENSG00000278999 PLEC NUDT19 CLPX ZC3H12A NT5DC3 C2 HOXB4 BCAR1 MED28-DT ZNF687 ZNF252P-AS1
TBL3 CLEC16A CCNL2 MID1IP1 WDR11-DT MTMR4 PIGH FAM43A SRRM5 SUPT4H1 PTDSS1 CTTN ENSG00000261235 CCDC127 IL5 ZNF322 ZMPSTE24 ADH7 TRIAP1 ENSG00000279422 SUMO1 CCAR2 EXTL3 ALKBH8 AL603832.1
DVL2 ERCC6L2-AS1 BBS4 PPP6R1 TRUB2 ZNF593 NARF KCNH5 LGALS8-AS1 PLCL1 ENSG00000274922 TRAPPC13 BLOC1S3 DTL PHF8 TRMT13 MIR6745 MIR3142HG LOC105371083 MTMR14 AC013403.2 CPNE1 TUT1 ENSG00000278324 MBNL3
ALS2 SLC35D4 PGC ANXA11 VILL CCT5 ENSG00000182814 ZAR1L WDR48 THUMPD3-AS1 MEF2A HEXB DPH7 LRRIQ3 SLC25A19 LINC02029 CLCA3P AC051619.8 FAF1 NUP214 PAN3 TBPL1 TRMT61A ENSG00000283219 DPCD
ANKS1B IFI35 GABPB2 CCNA2 PSMB7 PRR14 AC034102.3 KBTBD6 LINC02753 UBN2 ORC4 ENSG00000124593 ART3 STARD9 ARL14EP NARF-AS2 CCNL1 GSTA4 ULBP1 CISD3 TOP1 TOP2A GPANK1 ELP5 PDCD4
SRD5A1 AC015795.1 LRSAM1 ANKRD13C-DT COQ7 DMGDH CCDC97 RIMBP3 TLDC2 ENSG00000225511 GP6 SLC25A13 PLIN3 CARD8 ZGRF1 CCDC88B AC244090.3 FIG4 ZNF292 SCO1 FAM13A MIR210HG COQ10A MBTPS1 ARSA
ENSG00000205464 ENSG00000180385 FRS3 RNVU1-4 STT3A CUX1 ENSG00000244879 POLR3F DDIT4-AS1 HNRNPUL1 DPH5-DT PAXIP1 CBLN3 TENT5B PPP3CB AL160313.1 ENSG00000272459 CXCL3 LINC01305 C9orf43 PHYH RPS9 BMPR1A ENSG00000268750 FAM174A
BCAT1 AC125494.1 ESS2 CNPY4 TM9SF1 CENPK ZNF561-AS1 ENSG00000253257 COX10-DT SULT1A2 IFTAP CEP170 ATG101 ARFIP2 API5 DYM NAP1L4 PPP1R12C RIOK1 AC004233.2 RPH3AL SKIDA1 ERAP1 SNORD95 MTCL1
ENSG00000269755 IMMP2L AC008440.3 AC009403.2 FMO5 ENSG00000279362 AP001160.3 SRP72P2 XRCC5 CIRSR ENSG00000256028 DDIAS MAP4K1 NOL6 PSD4 FAAH2 DHRS13 ENSG00000279407 LENG9 AP3B2 AARSD1 MIR607 LRFN4 UBE2Q2P12 ZBED5
APOL3 MRPL1 DPY19L4 ENSG00000228288 ZNRF2 ECPAS ENSG00000259687 USPL1 FRAT1 NCOA2 ENSG00000144455 RNF166 QTMAN LINC02652 MRPS14 TNNC2 EPOR CFAP126 HARS1 TARBP1 CLN8-AS1 ZNF580 C19orf25 IFT56 DCUN1D4
C1orf74 GDF9 MRPL32 VPS11 CCDC59 ZNF426-DT LINC02583 MCM4 DYRK4 NFE2L1 CTSF COMMD6 LCORL ZNF845 TIA1 NDUFB6 ENSG00000224063 ZNF497 TEX261 SRPK2 RBL1 SLC30A5 LINC00491 SCGB2A1 LRATD2
RNFT1-DT AC139493.2 ESCO1 RN7SL1 PLXNB1 METTL25 IST1 APBA3 CCZ1 NOTCH2NLA IFRD1 ENSG00000258592 LINC01778 ENSG00000255568 RLF ARRB1 MPDU1 LETMD1 RASGRP4 NXT2 AC008406.3 NOLC1 CCNI DRC8 SAMM50
AK9 ST3GAL6 ENSG00000223653 PKNOX1 ZNF395 MIR3189 HES4 AC068580.1 SCN4B RHOT1 LINC00656 DRC7 RSBN1 RNF139 AL451137.2 ENSG00000233937 ROBO1 TMEM116 AC245060.5 ASB13 PRPSAP1 CD164 DUSP12 PPID TXNIP
ENSG00000254119 PET117 ZNF765 ATP6V1D CFAP43 AC100801.1 STK17B CLK3 CLINT1 UBE4A ENSG00000227706 IL23R TAOK1 PSPC1 PAN2 C5orf34 CDC42EP4 ENSG00000213946 COPZ1 RILP SCN9A ENSG00000259060 GNGT1 MAST2 CCDC192
AL031123.2 MCCC1 PMF1 GHITM RNVU1-2A RNF167 LSG1 SPAG7 OGFR-AS1 ENSG00000263884 EVL GTF2IP1 ENTREP3 DNAAF19 AREL1 PLEKHG5 MBIP MAF1 CLN5 TMEM165 WAC METTL6 TNRC18 SOCS1 TMEM41B
H1-9P NOP35P1 GRM7-AS3 FANCI AC136475.5 AK6 CFAP20 AC005537.1 MRPL20 ZNF518A ADSL EIF2AK3-DT PABIR3 AC018450.1 STK4 CTDSPL NOCT USP1 SPMIP8 CHMP3 RAB3A CCDC174 LAMTOR5 SLC33A1 ENSG00000261514
SPRY1 ZFYVE28 ATP5F1E RNY3 ZNF438 AGPAT1 EP400P1 CTH NUS1 RBBP6 RN7SKP175 ETS2 PDK2 PCID2 NUF2 ITPK1 UBA6 PLD6 PAX6 PRMT1 RPS6KA3 C5orf22 HTATSF1 MGAT1 RPSA
FBXO45 ANKRD24 ACTR3C ENSG00000233661 ENSG00000271361 LINC02831 ZNF579 TCEANC MEF2C MDM2 HVCN1 ZNF189 DBT TAFAZZIN STAT4-AS1 F11 THBS3 RMND5B CPM KATNA1 MYCBP2-AS1 ACADM KDM2A ACTL6A GOLGA3
RPS3A ENSG00000228750 CTSD ENSG00000237301 GTF3C2-AS2 ZNF300P1 VAC14 SASH1 GPR158 NSMAF PLEKHB2 ENSG00000263551 FTCDNL1 C4orf46 TMEM143 CLP1 RAB39A KMT5C NUTF2 SIRT7 ZNF850 HSPA1B ENSG00000272524 KTN1-AS1 NEDD4L
IL36RN TRAPPC3 DALRD3 DPH6-DT CYP4F3 PPP2R5C GNL3 TRAPPC8 KPNA3 DBF4 FEN1 H4C8 RPS5 ENSG00000228350 DAZAP1 TMBIM6 ADARB1 AHCYL2 MED20 PRXL2C LYRM1 IPO8 FOXD3 HTR5A ENSG00000255835
AP1G1 SNRNP70 MAGEF1 SDR39U1 KCNC3 ENSG00000280440 SLC7A11 ZNF776 HOXC13 SPG21 PPP2R5E MIR7976 PITHD1 CLTA CACUL1 UBR4 CCDC86 TCAM1P TRAPPC2B POLB ENSG00000259723 ALS2CL NDRG1 NR1D1 C2CD5
GALNT12 OGFOD1 ZNF503-AS1 IPPK SPTBN1 ITGB5 ENSG00000279775 SNHG20 ESCO2 NRBP1 ICE2 ATP5ME ENSG00000272259 ENSG00000271040 DYRK1B RBL2 MTERF3 PIK3C3 ENSG00000224311 LINC02014 STK11 AC142472.1 POGZ BLVRB ZSWIM3
ETV2 MAP3K7 MYO9B SUGT1-DT RTL6 POC1A QTRT1 SLEAR MEIS1 CENPT AC069185.1 VTRNA1-3 ENSG00000243280 WDR19 GSTCD TFIP11 MCM7 ENSG00000260404 ENSG00000269921 RRP12 NEUROD4 ENSG00000261202 PITPNB FRG1BP DNAH8
ENSG00000270344 RNF214 ETFDH TTC19 ZFHX3 LINC01671 ZKSCAN8 ANO10 ENSG00000273596 SERHL2 NCAPG CLN3 SYT2 NAA25 PNMA1 WASHC2A STX10 CTDP1 CELSR3 PIERCE1 CPT1C ZNF639 ENSG00000273654 MAOA ANKRD13C
GOLT1A WDR36 POLR2M AL008729.2 BUD13 MCM3AP CTSL TRCR1 PICK1 KAT5 ENSG00000255144 LINC-PINT BRF2 LOC105372430 METTL9 TTC7A MIRLET7IHG ENSG00000256742 GRIK1-AS3 EFHC1 RPS27 ENSG00000233509 ENSG00000272916 HOMEZ NABP2
RNASEH1 PMVK PCM1 RCCD1 DENND2B GABARAPL1 SMIM7 WTAPP1 TAF13 ENSG00000283635 MDM4 PEX26 STC2 AP005273.1 ZNF358 SHLD1 ACVR2A ADAMTSL5 PLEKHM1P1 FOXL2NB AQP1 ZBTB20 INTS4 HYAL2 AC007250.1
SLC25A40 CCNK UBE2V1P4 AL732314.6 IRF3 BIRC6 NDUFC2-KCTD14 BROX MINDY2-DT Metazoa_SRP ANKFY1 HDDC2 PRKDC ZNF557 MEMO1 GLA ULK4 SNORA24 SPG11 HSPBAP1 ENSG00000270249 DLL1 BCLAF1 SPHK2 ENSG00000267325
ARMC6 KAZN ENSG00000253013 RASIP1 ENSG00000228327 PISD POLR1A SLC25A38 JPH2 CSNK1G3 ENSG00000261761 ABCA8 KIFBP TDRKH ENSG00000220804 ABCC2 ZEB1 WSB2 HECTD3 KIF2A FBXO33 ID1 RORC ENSG00000206828 GTPBP4
AURKB SLC39A1 AC022431.1 CPAP ANKHD1-DT SNAPC5 DDX54 CLIP1 HNRNPA0 TRIM15 SLC25A46 ENSG00000239523 ELAVL3 GPR183 RPL34 ENSG00000278952 MOB4 YIPF2 MAGEB1 KDM3A B3GALT9 AL354919.1 SETD6 AC008686.1 USE1
KLHDC3 WDR43 SPINK4 SIX4 ATF6-DT CATSPERD CENPP CEP63 SUGP2 FAM111A LIN52 ST6GALNAC1 LMNB1 RNU6ATAC32P IQGAP1 PNPLA8 GRHPR ENSG00000273257 EMC3 NRM ZNF587B RAB37 ADAMTSL4 BCAS2 MIR1289-1
ZFX-AS1 XKR9 RFX3 UBXN6 ZNF511 ENSG00000233975 GUF1 UAP1 AC123595.1 LOC100996437 EIF2A PEX39 PRKCQ-AS1 LCMT1 MRPL2 TFAM RHOBTB3 PEX1 LOC100506235 RGCC CREBZF CFL1 ZSWIM6 CTPS2 H2BC8
ENSG00000255606 UBE2I VEGFA KLF2-DT STYK1 ACSM1 PARGP1 ENSG00000260519 THNSL1 TNK2 EIF1AY ODF2 DPY19L3-DT GALNS MTLN HCG27 AC009133.4 UMPS DYNLL1 ILK ENSG00000268400 NOP14 ENSG00000228624 FBXL12 PRKAB1-AS1
FKBP3 CHD9 SNAP23 GTF2IP4 OPA1 COL6A2 ENSG00000230438 DNAI1 TRMT1 BRD10 BLOC1S5 PRKCE TRAM1 ENSG00000279504 PPIL4 ENSG00000246323 SHC1 CAMK2N1 DNMT3B MTNAP1 EXOSC7 BTBD8 CDC123 WASHC2FP COX7C
TBL1X PPIL2 CCDC71 NDST2 ENSG00000270604 PDCD11 ZNF587 PCGF1 SLC25A23 AP5Z1 NUBP2 ADRA1A ATAD3A H4C2 AL450468.2 NOL7 IGF1R MYL3 MYBBP1A ZNF268 STRIP2 CYB5R5 EML6 SLC35F2 TBC1D17
ICMT ABHD18 MFAP4 FAM32A ILF3-DT SMAP2 VNN3P CEP192P1 UBXN8 GNLY RPL38 PRAME TMEM170A ENSG00000215154 H3-3A ZDHHC5 CUL7 CXCL1 ZBTB1 ENSG00000254979 TMEM129 RPF1 NBPF11 TRIM39 NFE2L1-DT
CRIP3 HGD LINC02453 LOC124902769 CU104787.1 PKP4-AS1 CIAO1 AKAP1-DT WDR53 CHST11 RNVU1-26 LINC01022 PDGFRB ENSG00000243491 AC020978.4 CTDP1-DT RCC1L UQCRB GNB1 SECISBP2L ORMDL3 AF127936.1 PECAM1 ZNF717 RUNX1T1
FLAD1 ISYNA1 TM4SF1 ENSG00000262001 FGF13 HERPUD2-AS1 OTULIN-DT TMBIM1 ENSG00000250654 AMN1 ENSG00000253981 RAP2B MRPL18 AC011468.5 MIR223HG MRPS24 KLC1 FIS1 SERP1 SERINC1 FAM227B SH3BP5L UXT-AS1 TPM2 EOLA1
ENSG00000263307 CAPN10-DT FBXO32 RNVU1-31 EFNA1 DPH3 ACSL3 SSU72 ANKRD13A ENSG00000185168 RELN ZNF513 APOBEC3D UVSSA KLHL12 RPS19BP1 FH PMS2P4 MAPK8 RPS29 MARK2 AL110292.1 AP001062.2 EHD1 EIF3I
ECSIT SLIRP IREB2 TWNK IL5RA MTRF1L U2SURP RPS23 ENSG00000279066 ENSG00000260774 CRKL FBLN2 PKN2-AS1 KCNJ11 TRG-AS1 ADGRE5 ENSG00000242756 SDHAF1 MYSM1 INSR TTLL11 PIGG ASGR1 KIF1B PMS1
